Curated Gene Ontology annotations of one organism
Evidence codes: EXP inferred from experiment

gas vesicle shell (cellular component, GO:0033172)
- gvpA (Gas vesicle protein A): located in, EXP PMID:1527496

Organism: Dactylococcopsis salina
